Organism: Homo sapiens
Source: CellMarker 2.0
Tissue: Thyroid
Condition: Papillary Thyroid Carcinoma

Marker genes (3):
- TYROBP (transmembrane immune signaling adaptor TYROBP): experiment (PMID 34663816)
- LYZ (lysozyme): experiment (PMID 34663816)
- FCER1G (Fc epsilon receptor Ig): experiment (PMID 34663816)

Cell type: Myeloid cell, Thyroid, Papillary Thyroid Carcinoma
Cell Ontology: CL:0000763
Papers: Single-cell transcriptomic analysis of the tumor ecosystems underlying initiation and progression of papillary thyroid carcinoma. Nature communications 2021 (PMID 34663816)
